# tRNA methylthiolation

Organism: Bos taurus
Source: Gene Ontology annotations
Aspect: biological process
Evidence codes: IEA electronic annotation

The addition of a methylthioether group (-SCH3) to a nucleotide in a tRNA molecule.

Genes annotated directly (2):
- CDK5RAP1 (CDK5 regulatory subunit associated protein 1): involved in, IEA
- CDKAL1 (CDK5 regulatory subunit associated protein 1 like 1): involved in, IEA

Identifier: GO:0035600
Parent terms: is a tRNA modification
